RAB6A (Homo sapiens): relations recorded in curated interaction databases

RAB6A interacts with ACE2 (BioGRID) [PMID 34709727]; ADARB1 (BioGRID) [PMID 32433965]; AGR2 (BioGRID) [PMID 30575818]; AKAP1 (BioGRID) [PMID 34079125]; APBA1 (IntAct) [PMID 23737971]; APP (IntAct) [PMID 32814053]; AQP9 (BioGRID) [PMID 33961781]; ARF1 (BioGRID) [PMID 26344197]; ARFGAP3 (IntAct) [PMID 32814053]; B3GAT1 (BioGRID) [PMID 34079125]; BAG6 (BioGRID) [PMID 30804014]; BCAP31 (BioGRID) [PMID 31588230]; BET1 (IntAct/BioGRID) [PMID 29568061]; BICD1 (BioGRID/HPRD) [PMID 12401177, 12447383, 16473624]; BICD2 (IntAct/BioGRID/HPRD) [PMID 12447383, 16473624, 23664119]; BSG (BioGRID) [PMID 34709727]; C9orf72 (BioGRID) [PMID 27103069]; CARD10 (IntAct) [PMID 26496610]; CAT (IntAct) [PMID 23333653]; CD177 (IntAct) [PMID 21193407]; CFTR (IntAct) [PMID 36012204]; CHM (BioGRID/HPRD) [PMID 8294464]; CHML (BioGRID/HPRD) [PMID 8294464]; CLEC4D (BioGRID) [PMID 34709727]; CLPP (BioGRID) [PMID 32628020].
RAB6A interacts with CLTC (HPRD) [PMID 16902405]; CYB5R3 (BioGRID) [PMID 31536960]; DCTN1 (IntAct/BioGRID/HPRD) [PMID 12401177, 16473624, 16902405]; DCTN2 (HPRD) [PMID 12401177]; DNAAF2 (BioGRID) [PMID 26186194]; DPF2 (BioGRID) [PMID 28533407]; DPP4 (BioGRID) [PMID 34709727]; DYNC2LI1 (HPRD) [PMID 12401177]; EIF2S2 (IntAct) [PMID 32814053]; ELAVL1 (BioGRID) [PMID 19322201]; ELOVL5 (BioGRID) [PMID 34079125]; ERC1 (BIND/BioGRID/HPRD) [PMID 11929610]; ERGIC1 (BioGRID) [PMID 34079125]; ETFA (BioGRID) [PMID 26344197]; EZH2 (BioGRID) [PMID 36517590]; FGFR3 (IntAct/BioGRID) [PMID 35384245]; FHIP2A (IntAct/BioGRID) [PMID 34882091]; FKBP2 (BioGRID) [PMID 22956769]; FLT1 (IntAct/BioGRID) [PMID 35384245]; FLT3 (IntAct/BioGRID) [PMID 35384245]; FLT4 (IntAct/BioGRID) [PMID 35384245]; FURIN (BioGRID) [PMID 34709727]; FZR1 (BioGRID) [PMID 33306668]; GCC2 (IntAct) [PMID 18243103]; GDI1 (IntAct/BioGRID/HPRD) [PMID 8175798, 26496610, 28514442, 33961781, 35271311].
RAB6A interacts with GDI2 (BioGRID) [PMID 35271311]; GJD3 (BioGRID) [PMID 34079125]; GOLGA1 (BioGRID/HPRD) [PMID 10209123]; GOLGA2 (BioGRID) [PMID 11718716]; GOLGA4 (HPRD) [PMID 10209123]; GORAB (BioGRID) [PMID 30631079]; H2BC9 (IntAct/BioGRID) [PMID 30021884]; HADHB (BioGRID) [PMID 31536960]; HAX1 (BioGRID) [PMID 26186194]; HEXIM1 (BioGRID) [PMID 29845934]; HLA-B (IntAct) [PMID 17353931]; HRAS (IntAct/BioGRID) [PMID 30194290, 30639242]; HSD3B7 (BioGRID) [PMID 34079125]; KIF1C (IntAct) [PMID 20360680]; KIF20A (IntAct/BioGRID/HPRD) [PMID 9438855, 11071909, 16473624, 20360068]; KIF23 (BioGRID) [PMID 31586073]; KRAS (IntAct/BioGRID) [PMID 30194290, 30639242]; LAMP1 (BioGRID) [PMID 34079125]; LAMP2 (BioGRID) [PMID 34079125]; LAMP3 (BioGRID) [PMID 34079125]; LCOR (IntAct) [PMID 26496610]; LMBR1L (BioGRID) [PMID 31073040]; LMTK2 (IntAct/BioGRID) [PMID 35384245]; LMTK3 (IntAct/BioGRID) [PMID 35384245]; MAD2L2 (BioGRID) [PMID 30022168].
RAB6A interacts with MAPT (IntAct) [PMID 35063084]; MARCKS (BioGRID) [PMID 34079125]; MGST1 (BioGRID) [PMID 31536960]; MTCL2 (IntAct) [PMID 26496610]; NCAPD3 (IntAct) [PMID 29028794]; NDUFA13 (IntAct) [PMID 26496610]; NPC1 (BioGRID) [PMID 33144569]; NPHP1 (IntAct/BioGRID) [PMID 26638075]; NPY (IntAct) [PMID 20360680]; NR3C1 (BioGRID) [PMID 31182584]; NRAS (IntAct/BioGRID) [PMID 30194290, 30639242]; NRP1 (BioGRID) [PMID 34709727]; OCRL (IntAct/BioGRID/HPRD) [PMID 16902405, 21378754, 25107275, 27173435, 28514442, 32203420 and 1 more]; OFD1 (IntAct/BioGRID) [PMID 26638075]; PEBP1 (BioGRID) [PMID 31536960]; PIK3R4 (HPRD) [PMID 16902405]; PLEKHA4 (BioGRID) [PMID 31091453]; PMAIP1 (BioGRID) [PMID 32913203]; PMM1 (IntAct/BioGRID/HPRD) [PMID 16189514, 25416956, 32296183]; PSMD3 (IntAct) [PMID 26496610]; PWWP2A (IntAct) [PMID 26496610]; PXMP2 (BioGRID) [PMID 34079125]; RAB11A (IntAct/BioGRID) [PMID 29568061, 34079125]; RAB11B (BioGRID) [PMID 26344197]; RAB14 (HPRD) [PMID 16902405].
RAB6A interacts with RAB1A (BioGRID/HPRD) [PMID 16902405, 26344197]; RAB1B (BioGRID) [PMID 26344197]; RAB2A (BioGRID) [PMID 26344197, 34079125]; RAB3B (BioGRID) [PMID 34079125]; RAB5A (IntAct/BioGRID/HPRD) [PMID 16902405, 31980649]; RAB5C (BioGRID) [PMID 34079125]; RAB6B (IntAct/BioGRID) [PMID 28514442, 33961781]; RAB7A (BioGRID) [PMID 10329441]; RAB8A (IntAct/HPRD) [PMID 16902405, 22011575, 26824392]; RAB9A (IntAct/BioGRID) [PMID 29568061]; RABAC1 (HPRD) [PMID 10329441]; RABGAP1 (BioGRID/HPRD) [PMID 11071909]; RABGGTB (HPRD) [PMID 8175798]; RAF1 (BioGRID) [PMID 36244648]; RNF11 (BioGRID) [PMID 31985874]; RNF26 (BioGRID) [PMID 26186194]; RPA1 (BioGRID) [PMID 24332808]; RPA2 (BioGRID) [PMID 24332808]; RPA3 (BioGRID) [PMID 24332808]; RPGRIP1L (IntAct/BioGRID) [PMID 26638075]; RSF1 (IntAct) [PMID 26496610]; SLC16A11 (IntAct) [PMID 28666119]; SNRNP35 (IntAct) [PMID 32814053]; SOX2 (BioGRID) [PMID 34732716]; SQSTM1 (BioGRID) [PMID 33545068].
RAB6A interacts with SRPRB (BioGRID) [PMID 26186194]; SYTL5 (BioGRID/HPRD) [PMID 12051743]; TBC1D32 (BioGRID) [PMID 32060556]; TEK (IntAct/BioGRID) [PMID 35384245]; TEX101 (IntAct) [PMID 30097533]; TGFBR2 (BioGRID) [PMID 26186194]; TGOLN2 (IntAct/BioGRID) [PMID 29568061]; TIAM1 (IntAct) [PMID 35914814]; TMEM52B (BioGRID) [PMID 26186194]; TMF1 (HPRD) [PMID 15128430]; TMPRSS11B (BioGRID) [PMID 34709727]; TMPRSS2 (BioGRID) [PMID 34709727]; TMPRSS4 (BioGRID) [PMID 34709727]; TMT1A (BioGRID) [PMID 34079125]; TNRC18 (IntAct) [PMID 26496610]; TOMM22 (IntAct/BioGRID) [PMID 29568061]; TREML2 (BioGRID) [PMID 26186194]; TRIM25 (BioGRID) [PMID 29117863]; TRIM67 (BioGRID) [PMID 36215168]; TRIP12 (IntAct) [PMID 26496610]; USO1 (HPRD) [PMID 12401177]; VHL (IntAct) [PMID 17353931]; ZDHHC5 (IntAct) [PMID 31402609]; ZG16B (IntAct) [PMID 22909819]; ZNF131 (BioGRID) [PMID 26841866].
RAB6A interacts with ZRANB1 (BioGRID) [PMID 35944360].